Organism: Homo sapiens
Source: ChEA3 tissue library, ovary
Content: genes co-expressed with the factor in samples of this tissue

Co-expressed genes (300):
OR52N2, KIF27, HMGCLL1, JHY, TMPRSS7, TEX14, RP11-419L20.2, KCNJ13, DZIP3, MAP3K19, GABRB2, ZNF705A, CIP2A, RGS22, DNAH7, FANCD2P2, ANKRD18CP, NALCN, SLC9A9, CNTRL, ZBBX, LRRC9, FSIP1, CBLIF, ZNF658B,
TXNDC8, ODAD2, CYP4Z2P, CFAP43, GTF2IP5, CTD-2114J12.1, DNAI3, PPM1E, CCDC73, CTAGE3P, PSG8, STXBP5L, RRN3P2, KHDRBS2, CACNA2D3, CWF19L2, AC243756.1, BMS1P11, DNAH9, WASHC2A, HNRNPKP2, FAM81B, HEATR5B, GAPDHP47, C1orf87,
TRIM23, RP11-974F13.1, PARG, RP11-632K20.2, EPHA7, TOX4P1, ZNG1E, GRXCR2, RP11-585F1.6, RGPD6, RP11-111F5.5, AGTR2, OR2L13, RP11-213G2.3, PTPRO, OR5K2, ULK4P2, CTXN2, HFM1, ADGRB3, OR7E37P, TBX22, ANKRD30BP2, GJA10, NPIPB8,
PLCH1, USP17L6P, NF1P7, ANKRD18B, PSKH2, OR56B4, OR2L3, ANKRD18A, MMP26, OR6M2P, CIMIP6, KIR2DL2, TRIM49B, ZNF658, SYCP2L, SLC9C2, SMG1P2, ZNF705EP, RP11-632K20.7, BMS1P1, SMR3B, KIR2DP1, RP11-114H24.2, DEFB108E, DNAH12,
CFAP141, POM121L2, DYNC2H1, AC108938.3, NPIPB1P, RP11-439M15.1, OR6N2, MYOZ2, HNRNPA3P5, UBE2U, OR14I1, GLYATL1P4, TRIM51CP, RP11-166N6.1, OR7E145P, TPTE2P1, OR4N3P, WASHC2C, CEP170P1, CH17-262O2.2, ZNG1B, SPO11, LCE6A, FRG2EP, CENPC,
ST13P12, KRT39, OR10D4P, DEFB107A, OR2L2, OR5AR1, MYO1H, BMS1P16, ANO4, UMOD, TCP11X2, ZNF285CP, ELP1, OR51M1, NMBR, OR6Y1, BTG4, NXF5, DEFB116, C1orf105, OR4K15, ZNF733P, OR2L5, CABS1, TBC1D19,
UNC5D, OR10A7, CTD-2132H18.5, RP11-216M21.8, BMS1P3, ZNF705CP, RP11-119D9.4, KIR3DL3, OR10J2P, TMPRSS11B, OR9G3P, PRAMEF15, KIR3DL2, NLGN1, SLC5A4, OR4G2P, ZNF840P, OR2M2, TRIM43B, RP11-163O19.16, OR2J3, AC005488.11, CR1L, CCDC191, AC109829.1,
PRAMEF22, CDH12P2, OR51F1, OR4L1, OR51H1, AP000445.2, OR2M4, OR2T27, OR4K8P, GPX5, OR6K6, GOLGA8UP, SLC22A24, CXorf51B, TLK1, BMS1P9, PDS5B, TRIM49C, PLPPR1, RPL9P18, INTS4P2, OR6K2, ZNF734P, C5orf52, DEFB104B,
DNASE2B, OR2T1, PGLYRP3, TRIM64C, SLC26A3, RP11-56P9.11, CTD-3187F8.12, RFX6, PRAMEF20, DEFB108B, TCP11X1, LRRC37A11P, OR7E1P, PRAMEF31P, RP11-313I2.7, AC108868.3, DEFB119, OR10T2, OR51K1P, GPHRA, OR56B1, RP11-1396O13.13, ZNF804B, RP11-707M1.9, ENTHD1,
TPTE2P3, LRGUK, OR10H4, LALBA, CCNYL3, BMS1P10, DEFB104A, LIPJ, TRIM49, ACTRT1, TRAV26-1, NPIPB9, DGAT2L6, OR56A5, OR1L1, CPNE4, AC125634.1, DEFB107B, HELQ, LINC03052, CH17-132F21.4, OR52B1P, OR51F2, OR5H2, SPDYE7P,
TRIM51BP, SLC26A5, SPAG17, DNAH6, KRTAP21-1, OCM2, PRAMEF25, ACCSL, SMG1P6, OR1D5, TEC, PRAMEF30P, AC079395.1, HNRNPCL3, SLC6A5, PRAMEF6, HORMAD2, OR1E2, TRIM77BP, TARDBPP2, FSHB, BMS1P13, ADAD1, KIR3DP1, OCM,
SPATA31A3, CHEK2P2, RP11-454P7.1, GABRB1, LRRC72, TRIM51EP, SMR3A, SPAG11A, ERVV-1, BP-21264C1.1, PNLIPRP2, RSPO2, AC004980.8, BPIFC, OR1A1, OR10G3, LRRC53, IL36B, NOX3, PRAMEF10, RP11-163O19.10, OR6M1, NXPE1, GABRR3, SEMG2

Transcription factor: ZNF214 (zinc finger protein 214)
